Rho GDP-dissociation inhibitor activity
Mus musculus, Gene Ontology annotations

Prevents the dissociation of GDP from the small GTPase Rho, thereby preventing GTP from binding.

Identifier: GO:0005094
Parent terms: is a GDP-dissociation inhibitor activity
Aspect: molecular function
Evidence codes: IBA biological aspect of ancestor; IDA direct assay; IEA electronic annotation; ISO sequence orthology; ISS sequence or structural similarity

Genes annotated directly (3):
- Arhgdia (Rho GDP dissociation inhibitor alpha): enables, IDA PMID:15093731; IEA; IBA
- Arhgdib (Rho, GDP dissociation inhibitor beta): enables, IEA; ISS; IBA; ISO
- Arhgdig (Rho GDP dissociation inhibitor gamma): enables, IEA; IBA
